TTC8 (Homo sapiens): relations recorded in curated interaction databases

TTC8 interacts with ARL6 (IntAct) [PMID 22139371]; BBIP1 (IntAct/BioGRID) [PMID 27173435]; BBS1 (IntAct/DIP/BioGRID) [PMID 17574030, 20080638, 22500027, 27173435, 28514442, 33961781]; BBS10 (DIP) [PMID 20080638]; BBS2 (IntAct/DIP/BioGRID) [PMID 17574030, 20080638, 22139371, 22500027, 27173435]; BBS4 (IntAct/DIP/BioGRID) [PMID 17574030, 19081074, 20080638, 22139371, 22500027, 27173435]; BBS5 (IntAct/DIP/BioGRID) [PMID 17574030, 20080638, 22500027, 27173435, 28514442, 33961781]; BBS7 (IntAct/DIP/BioGRID) [PMID 17574030, 20080638, 22500027, 27173435, 28514442, 33961781]; BBS9 (IntAct/DIP/BioGRID) [PMID 17574030, 20080638, 22139371, 22500027, 27173435, 29039417]; C2CD3 (IntAct) [PMID 24997988]; CCDC28B (IntAct/DIP) [PMID 16327777]; CCT2 (DIP) [PMID 20080638]; CCT3 (DIP) [PMID 20080638]; CCT4 (DIP) [PMID 20080638]; CDC16 (IntAct/BioGRID) [PMID 28514442, 33961781]; CEP290 (IntAct) [PMID 25552655]; CLUAP1 (BioGRID) [PMID 29615496]; DDX39A (BioGRID) [PMID 32393512]; GPR45 (BioGRID) [PMID 33961781]; HCST (BioGRID) [PMID 33961781]; HNRNPL (BioGRID) [PMID 28611215]; IQCB1 (IntAct) [PMID 25552655]; LZTFL1 (IntAct/BioGRID) [PMID 26186194, 27173435, 28514442, 33961781]; MKKS (DIP) [PMID 20080638]; NME3 (IntAct/BioGRID) [PMID 28514442, 33961781].
TTC8 interacts with NPAS1 (BioGRID) [PMID 33961781]; PCM1 (IntAct) [PMID 17574030]; PTH2R (BioGRID) [PMID 33961781]; SOHLH1 (BioGRID) [PMID 33961781]; SPG11 (IntAct); TCP1 (DIP) [PMID 20080638]; ZRANB1 (BioGRID) [PMID 35944360].
TTC8 is in a complex with BBIP1 (IntAct/CORUM) [PMID 14681455, 17574030, 19081074, 19549489, 20080638, 22500027 and 2 more]; BBS1 (IntAct/CORUM) [PMID 14681455, 17574030, 19081074, 19549489, 20080638, 22500027 and 3 more]; BBS2 (IntAct/CORUM) [PMID 14681455, 17574030, 19081074, 19549489, 20080638, 22500027 and 2 more]; BBS4 (IntAct/CORUM) [PMID 14681455, 17574030, 19081074, 19549489, 20080638, 22500027 and 3 more]; BBS5 (IntAct/CORUM) [PMID 14681455, 17574030, 19081074, 19549489, 20080638, 22500027 and 3 more]; BBS7 (IntAct/CORUM) [PMID 14681455, 17574030, 19081074, 19549489, 20080638, 22500027 and 2 more]; BBS9 (IntAct/CORUM) [PMID 14681455, 17574030, 19081074, 19549489, 20080638, 22500027 and 2 more]; PKD1 (CORUM) [PMID 24939912].